# pentose-phosphate shunt, non-oxidative branch

Organism: Danio rerio
Source: Gene Ontology annotations
Aspect: biological process
Evidence codes: IBA biological aspect of ancestor

The branch of the pentose-phosphate shunt which does not involve oxidation reactions. It comprises a series of sugar phosphate interconversions, starting with ribulose 5-P and producing fructose 6-P and glyceraldehyde 3-P.

Genes annotated directly (1):
- tkta (transketolase a): involved in, IBA

Identifier: GO:0009052
Synonyms: pentose phosphate pathway, non-oxidative branch; pentose phosphate shunt, non-oxidative branch; pentose-phosphate pathway, non-oxidative branch
Parent terms: is a generation of precursor metabolites and energy; is a glyceraldehyde-3-phosphate metabolic process; part of pentose-phosphate shunt
